anxiety
Homo sapiens, Harmonizome dataset GeneRIF Biological Term Annotations

Apprehension of danger and dread accompanied by restlessness, tension, tachycardia, and dyspnea unattached to a clearly identifiable stimulus. (Experimental Factor Ontology, EFO_0005230)

Set type: biological term
Association: gene-biological term associations from literature-supported statements describing functions of genes
Measurement: association by literature curation

Genes (115):
DTNBP1, DEL22Q11.2, RGS1, IL17A, RGS2, KCNJ11, GAD2, DDC, COMT, GALR1, TBC1D25, GAD1, BAIAP3, TSPO, OR7D4, SLC1A1, ASIC1, NTSR1, AMPH, TPH1, HCN4, AVP, CRP, IL6, NPS,
DISC1, FMR1, ESR2, CACNA1C, NGF, OXTR, APOE, PTH2R, HTR2A, HSPA4, SIRT1, PON1, GAL, SAT1, GRIK2, DGCR6, TMEM132D, MECP2, MANEA, NR3C1, FAAH, HTR1A, TSC2, GRIN2A, GRM7,
AKT1, GLRA1, APP, DRD2, GABRA3, CYP2D6, SLC6A3, P2RX7, GALR3, ESR1, SNCA, BDNF, WNT4, MAOA, PSMD9, STMN1, HTR1B, DRD4, DAO, FKBP5, NTRK3, AGT, SGCE, RAPGEF3, NPSR1,
OXT, ADCYAP1R1, NPPA, SOD1, GDNF, NUCB2, SMS, GTF2I, GABRA6, TPH2, SCN1A, GSK3B, NRXN1, SLC6A1, SMOX, CTNND2, ADM, DRD3, LRP2, DGCR6L, PTH2, CHRNB2, PSEN1, CRHR1, SLC6A4,
ZNF804A, NPY, ADIPOQ, HTR3A, CTNNB1, CYP17A1, GABRA2, GABRG2, PRNP, MC1R, ADORA2A, TNF, LSAMP, GALR2, CCK
